Organism: Homo sapiens
Source: Probes & Drugs

Targets (11):
- CHRNB2 (cholinergic receptor nicotinic beta 2 subunit): biochemical pActivity 7.77
- CHRNB3 (cholinergic receptor nicotinic beta 3 subunit): biochemical pActivity 7.41
- CHRNA4 (cholinergic receptor nicotinic alpha 4 subunit): biochemical pActivity 7.77
- CHRNA9 (cholinergic receptor nicotinic alpha 9 subunit): biochemical pActivity 7.41
- CHRNA3 (cholinergic receptor nicotinic alpha 3 subunit): biochemical pActivity 7.41
- CHRNA7 (cholinergic receptor nicotinic alpha 7 subunit): biochemical pActivity 7.41
- CHRNA10 (cholinergic receptor nicotinic alpha 10 subunit): biochemical pActivity 7.41
- CHRNB4 (cholinergic receptor nicotinic beta 4 subunit): biochemical pActivity 7.41
- CHRNA2 (cholinergic receptor nicotinic alpha 2 subunit): biochemical pActivity 7.41
- CHRNA5 (cholinergic receptor nicotinic alpha 5 subunit): biochemical pActivity 7.41
- CHRNA6 (cholinergic receptor nicotinic alpha 6 subunit): biochemical pActivity 7.41

Compound: PD217093
